ZNF717 (zinc finger protein 717)
Homo sapiens, ChEA3 tissue library, other lower GI

Content: genes co-expressed with the factor in samples of this tissue

Co-expressed genes (300):
WRN, MTERF1, RP11-1023L17.1, ZNF649, ANKRD20A19P, ZNF519, WDR89, ZNF322, METTL15, PUS7L, ZCCHC7, LHX4, RP5-1021I20.4, STXBP4, IGFL4, PXYLP1, RXYLT1, NPAP1, ANKRD6, CREB1, TTBK2, RP11-9J18.1, XX-CR54.1, DYNAP, CAPS2,
ZFP90, RP11-526A4.1, RP11-453N18.1, ZNF28, ZNF280D, ORC3, ALG1L2, TTC5, ALG10, AKR1B15, ERCC8, TEX9, PFN1P2, CH17-64J14.4, SNX18P3, CIBAR1, RBM12B, RP11-504P24.3, OBI1, OSGEPL1, NSUN6, ZNF140, GPATCH2L, NOL10, RP11-815J4.6,
GUSBP1, BMS1P22, TAOK1, TPH2, CECR7, ZNF736, ARHGAP11B, RASGRP1, ATP5F1AP10, TPTEP1, ZNF805, ANKEF1, ZNF721, RNF2, L3HYPDH, PTEN, ZNF808, SMG1P2, IFT70A, PIAS2, SLC38A6, PGGT1B, TPTE2P2, CTD-2311M21.2, ZNF254,
RAB40A, SETMAR, FBXO24, HDX, TPRXL, ERCC6L2, CCSAP, ALG10B, DET1, USP31, ZNF480, TMF1, RP11-266K4.1, ZNF571, ZNF484, IGSF5, ZNF780A, RP11-484L7.1, CC2D2B, ZNF286A, GNRHR, ARHGAP42, ADAM20, DHX57, ZNF43,
TET1, GGNBP1, ZNF441, FIRRM, FBXO25, C3orf38, ZNF493, HTRA4, MCM9, HLA-L, ZNF564, ZNF883, ZNF782, DISC1, ZNF845, NBEA, CNTN4, PSPC1, ZNF462, KLRA1P, SMURF2, ZNF81, PPHLN1, RRN3P1, ZNF256,
ZNF718, ZNF518A, LRIG2, AC000367.1, AASDHPPT, ZKSCAN2, NPM1P37, POTEC, IFT70B, ZNF678, ZNF670-ZNF695, PHF20L1, BEND6, THUMPD3, GABPB1, TAC4, MTAP, DTWD1, KIFAP3, PARP8, MED6, PRKRA, ZNF614, HYCC2, ZNF780B,
EPB41L5, ZNF17, B4GALNT2, ZNF37A, SYT16, FBXL13, INTS4P1, L3MBTL3, CARINH, ERVFRD-1, CTD-2331H12.8, FPGT-TNNI3K, NUP37, HLA-DPB2, CCDC91, ADCY10P1, ZNF573, SMG1P6, BMS1P17, AL023806.1, KRABD5, CTD-2554C21.2, G2E3, CTDSPL2, MOSMO,
RAD51B, TESPA1, GPR63, PRICKLE1, KANSL1L, ZNF529, ZDHHC15, DONSON, RP11-536C10.3, ZNF699, RMDN2, GOLGA2P11, SUGT1, CASP8AP2, LDHAL6FP, MAP3K1, PTPN20, ZNF627, STK3, HDAC9, ZNF559-ZNF177, CPN2, CTD-2083E4.5, RAB28, IQCF3,
ASB4, CSNK1A1, ZNF420, DPY19L4, DNAJB14, DDHD1, COL19A1, CHSY3, RP11-705C15.2, LINC02898, LECT2, KCNV1, RPS4XP5, OR11A1, ZNF549, ZNF761, CFL1P1, EFCAB13, EPC1, TMC3, ZNF429, USP37, ACVR2A, RP11-484L7.2, ANGEL2,
ZNF252P, EIF2AK3, ZNF638, GANC, PRDM5, RIC1, MFAP3, NAALADL2, TRMT5, RP11-271K11.5, POLR1HASP, ANKRD18EP, ASXL3, DENND6A, TTC34, DUXAP9, VDAC1P8, TRAPPC3L, UNC80, C21orf91, NARS2, TAF1A, ZSCAN20, APLF, INO80D,
GTF3C3, SHPRH, CCDC88A, TTN, WDR41, PLGLB1, RP11-749H20.3, ZNF267, ZNF141, OR2C3, BCLAF3, BEND3, NUDT13, DPY19L2P2, HEMK2, ZNF93, HMBOX1, PSMD6, ATAD2B, SCART1, TAS2R31, TEX35, RAB11FIP2, ZNF132, ROCK1,
NIN, ZNF417, FAM149B1, PDE6C, ERV3-1, CHML, RP11-308D16.2, HACE1, SMAD5, RP11-646I6.3, DYNC2H1, PALB2, TECRL, NSUN3, PEX1, APIP, TAS2R64P, ZBTB44, ZPBP2, SUGT1P3, TAS2R15P, SHQ1, ARMCX4, ZNF23, NOTCH2NLA
